Organism: Homo sapiens
Source: ChEA3 tissue library, brain
Content: genes co-expressed with the factor in samples of this tissue

Co-expressed genes (300):
KCNJ3 PRRG3 NPM1P40 MAFF KCNJ2 PDGFA SOHLH1 GMFB FGF23 NCALD PGM5P2 NABP1 CACNA1A NEDD4L CD47 RPS6KA6 KCNJ15 LRRC69 GPM6A ZNF302 CXCL14 ANKRD20A2P KRT17P1 BAP1 CCK
ANKRD20A1 SLITRK4 USP8 AC006509.7 TCEAL6 COX7A1 CNNM2 SPG7 CYP3A5 FADS3 SHOX HEPACAM GBP1P1 CAMK2B TCEAL2 CELF4 TNFSF13B TCEAL5 RPSAP48 ANKRD26P3 LCMT2 HLA-DQA1 ATAD3C GDPGP1 SRRM3
AHI1 BTBD8 DPP6 CLDN11 SYCP2 FOXH1 CORO6 PCNX2 NEUROD1 CAMTA1 CFAP251 ADAMTSL3 CACNG8 PNMA3 SPINK9 EPHB6 NPM2 WIPF2 NTM RBFOX1 RP11-38O23.4 ANKRD36B OLFM1 CELF5 MYT1L
BTN3A2 UBXN6 CTD-2062F14.2 HRH2 PLEKHA3 SLC30A3 RAB26 BP-2189O9.2 LUC7L3 ANKRD26 GABRD MAP7D2 DMAC1P1 RP11-113I24.1 RBFOX3 LMO4 RNF112 GRAMD4P3 PNISR VN1R90P RNPC3 RBM25 RAB12 MAST4 GFOD1
PPM1N PAQR8 YPEL3 CYP46A1 DYNC2I1 CAMK2N1 SLITRK5 SYT1 MT-ND3 ERICH3 CRACDL SYCE1 GP1BB GCC2 CKMT1B ZNF121 ATP2B3 KLLN HAGHL TMEM130 ZNF688 SULT4A1 ANKRD12 DRC11 NPTN
PPFIA2 LGI4 HPCAL1 MT3 KCNK1 PEBP1 KRT222 KCNT1 PRRT2 TBR1 RASL10A KCNH3 SULT1A1 ZBTB7A ITSN2 SLC6A7 SP100 SCN1B CCDC88A CEP126 PRNP GOLGA7B IRF2BPL TTC9B RP11-335E8.1
RPH3A TMEM59L NSRP1P1 PEAK1 SINHCAFP3 SHTN1 TERF2IP VAMP2 GALNT9 CPLX1 FOXP1 FAM153A GNAO1 SHISA8 NPDC1 CDH22 MAP7 SYN1 CHST1 ANKRD36C RP5-1187M17.10 PTK2B ATP2B2 CEND1 ANKRD18CP
ANKRD18A FAM133A SLC12A5 SYT12 CCNI2 N4BP2L1 CTSF PRRT1 CCDC144A RP11-707M1.9 CAMK2N2 SLC17A7 ZBTB20 CA11 ZFYVE28 HAPLN4 EIF4E1B FAM228B PPP3CA CABP1 NR1D1 ADAM11 CNNM1 PNMA8B SLC8A2
GABBR2 ANKRD20A3P NPTX1 ZRANB2 ATP6V0C SRCIN1 RP11-195B21.3 MLXIPL ANKRD20A5P RP4-673D20.6 CCDC144BP CEP290 TCEAL3 EXTL1 NEURL1 HTR2A MPPED1 ZNF385B UNC5A PPM1K BAIAP2 CAMK1D TOLLIP PDIA2 ANKRD36
SHISA9 SIRPA YPEL4 RP11-536C10.3 NAGPA MAPK11 CACNG2 KNDC1 KIF3A BEX2 VWA5B2 CAMKK1 DNAJB2 TAOK3 KIAA1328 NRN1 RASGRF1 CDK5R1 MT-ND6 SCN2B MSR1 STXBP1 GABRA1 PLCB1 SCAMP5
SNPH PHYHIP RUNDC3A NRGN ATP6V1G2 GABRG2 CAMKK2 JPH4 DPP7 NFIC CMYA5 PCLO ASPHD1 MAP9 SNAP25 WBP2 FBXO44 TUBA4A NRXN2 ADAP1 BMERB1 DMTN ELMOD1 GNB5 CDK5R2
NALF1 SNCB BEX5 NCDN PCP4 RGS11 FBXW7 AMFR CBX7 KCTD8 SPP2 FAM153B MEF2C TTLL7 IGSF21 KCNC1 CPNE5 MCF2L ANKS1B SYT7 IQSEC3 KAT7 TUBB4A KCNJ9 NAP1L2

Transcription factor: NEUROD2 (neuronal differentiation 2)
